Organism: Homo sapiens
Source: Harmonizome dataset GO Biological Process Annotations 2023
Set type: biological process
Association: gene-biological process associations from curated gene annotations
Measurement: association by literature curation

Genes (8):
- ID2 (inhibitor of DNA binding 2)
- NOTCH1 (notch receptor 1)
- HES1 (hes family bHLH transcription factor 1)
- BMP2 (bone morphogenetic protein 2)
- SERPINE2 (serpin family E member 2)
- CLCF1 (cardiotrophin like cytokine factor 1)
- BIN1 (bridging integrator 1)
- TTBK1 (tau tubulin kinase 1)

Gene list: positive regulation of astrocyte differentiation
Any process that activates or increases the frequency, rate or extent of astrocyte differentiation. (Gene Ontology, GO_0048711)
Link: http://amigo.geneontology.org/amigo/term/GO_0048711
